# Benign hyperphenylalaninemia

Organism: Homo sapiens
Source: Enrichr library Rare Diseases AutoRIF ARCHS4 Predictions
Set type: genes associated with a disease
Resource: https://amp.pharm.mssm.edu/geneshot/

Genes (200):
CPN2 CFHR2 ACSM2B ANG GCKR PHYH HPN MASP2 GJB1 AOX1 HPD HNF4A FGL1 SCP2 HGD FMO5 FGB A1CF AKR1C4 APCS HAO1 APOC4-APOC2 APOC3 PRODH2 KLKB1
C3P1 AGXT2 UGT2B10 ASGR2 A1BG C2 APOF ACSM5 RBP4 UGT2B4 FMO3 FCN2 APOA5 CYP8B1 SARDH UGT1A3 SAA4 CFHR5 PON3 PON1 TMPRSS6 SERPINC1 CPN1 ACAT1 HMGCS2
ACSM2A ITIH1 HGFAC SLC2A2 ALDH1L1 CYP2A6 HPR SERPIND1 OTC MST1 SULT2A1 C9 UGT2B7 C6 MBL2 DMGDH AGXT CYP4A22 CYP2C8 GBP7 ADH4 ABCC6 GNMT RBP5 ARSL
KNG1 G6PC1 CFB ADH1C F11 SLC22A7 PCK1 APOH MTND4P20 SLC38A3 F12 ITIH4 SLC22A1 GLYCTK SHMT1 UGT2B15 C8A ADH1A HYAL1 HRG PAH AADAC ORM1 ABCB11 FGA
F7 SERPINF2 NR1I2 MLXIPL ABCB4 UGT1A4 CFI BAAT TFR2 AFM SERPINA1 CYB5A FETUB RP11-35N6.6 RGN NAT2 BHMT GCGR ORM2 SERPINA10 SLC22A10 UGT1A9 MLANA TMEM37 HABP2
CFHR4 SLC38A4 ALDH4A1 AZGP1P1 VTN SLC25A47 CFHR3 ABCG8 APOC4 PLGLB2 PLG HAO2 SEC16B LPA F13B UGT1A1 SDS GLYATL1 HSD17B6 ALB GC C4A CYP2C9 C5 C8B
F9 MAT1A CYP2C18 RP5-966M1.6 AMBP DPYS EHHADH UROC1 GLYAT HPX CYP2D6 SLC10A1 TDO2 CFHR1 SLC28A1 TF ACOT12 C4BPA FTCD FGG HP BHMT2 PGLYRP2 CYP2B6 ASGR1
AGT CYP4A11 ACOX2 SLCO1B1 CYP4F2 CYP2E1 ADH6 F2 PROC APOC2 C3 SERPINA4 ITIH3 INHBC PLA2G12B CPB2 ARG1 GYS2 ANGPTL3 RP4-608O15.3 GOLT1A PIPOX NR1H4 APOC1 ABCG5
